Organism: Homo sapiens
Source: Enrichr library BioPlex 2017
Set type: proteins that physically interact with the named protein or belong to its complex
Resource: http://bioplex.hms.harvard.edu/

Genes (23):
PSMC3, CARNMT1, RFPL4B, HSPA8, CRYBB3, GANAB, SYNC, PCDHGB4, TH, C6orf141, SCRN1, CARD8, CYB5A, AARSD1, CCDC102B, SERPINB2, EMILIN1, TBL1Y, MANSC1, PCDH20, KLHL10, HSPBP1, CCL22

Gene list: TAB1
